# CDK6 (cyclin dependent kinase 6)

Organism: Homo sapiens
Source: KEA3, PTMsigDB library
Content: substrates from PTMsigDB

Substrates (10):
- RUNX1 (RUNX family transcription factor 1)
- FOXM1 (forkhead box M1)
- CELF1 (CUGBP Elav-like family member 1)
- RB1 (RB transcriptional corepressor 1)
- PKM (pyruvate kinase M1/2)
- CDKN1A (cyclin dependent kinase inhibitor 1A)
- RBL2 (RB transcriptional corepressor like 2)
- CDKN1B (cyclin dependent kinase inhibitor 1B)
- EGLN2 (egl-9 family hypoxia inducible factor 2)
- NPM1 (nucleophosmin 1)
